Organism: Homo sapiens
Source: Gene Ontology annotations
Aspect: molecular function
Evidence codes: IBA biological aspect of ancestor; IDA direct assay; IEA electronic annotation; IPI physical interaction; ISS sequence or structural similarity

Genes annotated directly (24):
- GPC1 (glypican 1): enables, ISS; IBA; IEA
- FGFR3: enables, IPI with FGF1 PMID:12815063; IDA PMID:8663044; IBA; IEA
- RPS19 (ribosomal protein S19): enables, IPI with FGF2 PMID:11716516
- CEP57 (centrosomal protein 57): enables, IPI with FGF2 PMID:12717444
- CXCL13 (C-X-C motif chemokine ligand 13): enables, IDA PMID:11708770; IPI with FGF2 PMID:11708770
- KLB (klotho beta): enables, IPI with FGF19 PMID:18829467; IPI with FGF21 PMID:19117008; IEA
- HSPA9 (heat shock protein family A (Hsp70) member 9): enables, IEA
- ITGAV (integrin subunit alpha V): contributes to, IDA PMID:18441324
- KL (klotho): enables, IPI with FGF19 PMID:18829467; IBA; IEA
- S100A13 (S100 calcium binding protein A13): enables, IPI with FGF1 PMID:11432880
- GLG1 (golgi glycoprotein 1): enables, IBA
- FGFBP3: enables, IPI with UniProtKB:P15655 PMID:18669637
- ITGB3 (integrin subunit beta 3): contributes to, IDA PMID:18441324
- THBS1 (thrombospondin 1): enables, IDA PMID:17996481
- FGFRL1: enables, IBA; IEA
- FGFBP1: enables, IEA
- SCN5A (sodium voltage-gated channel alpha subunit 5): enables, IPI with UniProtKB:P61150 PMID:12401812
- RPS2 (ribosomal protein S2): enables, IPI with UniProtKB:P05524 PMID:16263090; IPI with FGF3 PMID:16263090; IPI with UniProtKB:P61148 PMID:16263090
- API5 (apoptosis inhibitor 5): enables, IPI with FGF2 PMID:11075807
- FGFR1: enables, IDA PMID:18480409; IDA PMID:8663044; IBA; IEA
- TGFBR3: enables, IEA
- FGFR2: enables, IPI with FGF10 PMID:11923311; IPI with FGF10 PMID:19224135; IPI with FGF5 PMID:8386828; IDA PMID:8663044; 2 more
- FGFR4: enables, IPI with FGF19 PMID:10525310; IPI with FGF19 PMID:17627937; IDA PMID:18480409; IDA PMID:8663044; 2 more
- FIBP (FGF1 intracellular binding protein): enables, IPI with FGF1 PMID:9806903; IBA

GO term: fibroblast growth factor binding
Binding to a fibroblast growth factor.
Identifier: GO:0017134
Synonyms: FGF binding
Parent terms: is a growth factor binding
